N-acetylneuraminate lyase activity
Xenopus laevis, Gene Ontology annotations

Catalysis of the reaction: N-acetylneuraminate = N-acetyl-D-mannosamine + pyruvate.

Identifier: GO:0008747
Parent terms: is a oxo-acid-lyase activity
Aspect: molecular function
Evidence codes: IEA electronic annotation; ISS sequence or structural similarity

Genes annotated directly (2):
- npl.L (N-acetylneuraminate pyruvate lyase (dihydrodipicolinate synthase) L homeolog): enables, IEA; ISS
- npl.S (N-acetylneuraminate pyruvate lyase (dihydrodipicolinate synthase) S homeolog): enables, IEA; ISS
